Ovis aries: curated Gene Ontology annotations (part 5 of 7)
Source: UniProt-GOA
Evidence codes: EXP inferred from experiment; IDA direct assay; IEP expression pattern; IMP mutant phenotype; IPI physical interaction; ISA sequence alignment; ISS sequence or structural similarity; NAS non-traceable author statement; ND no data; TAS traceable author statement

intracellular water homeostasis (biological process, GO:0009992)
- SCT: involved in, ISS
- AQP1: involved in, ISS

intracellular zinc ion homeostasis (biological process, GO:0006882)
- MT3: involved in, ISS

intrinsic apoptotic signaling pathway (biological process, GO:0097193)
- MYC: involved in, ISS

iron ion transport (biological process, GO:0006826)
- SLC11A1: involved in, ISS

isocitrate metabolic process (biological process, GO:0006102)
- IDH1: involved in, ISS

kidney development (biological process, GO:0001822)
- D3U1G0: involved in, ISS
- TFAP2A: involved in, ISS

kinetochore assembly (biological process, GO:0051382)
- CENPC: involved in, ISS

lactation (biological process, GO:0007595)
- STAT5A: involved in, ISS

lactose catabolic process (biological process, GO:0005990)
- LCT: involved in, ISS

lateral ventricle development (biological process, GO:0021670)
- AQP1: involved in, IEP PMID:16133142

leptin-mediated signaling pathway (biological process, GO:0033210)
- LEP: involved in, ISS

leukocyte chemotaxis (biological process, GO:0030595)
- PF4: involved in, ISS

leukocyte tethering or rolling (biological process, GO:0050901)
- SELP: involved in, ISS

leukotriene D4 catabolic process (biological process, GO:1901749)
- DPEP1: involved in, ISS

leukotriene metabolic process (biological process, GO:0006691)
- DPEP1: involved in, ISS

lipid biosynthetic process (biological process, GO:0008610)
- ACLY: involved in, ISS

lipid catabolic process (biological process, GO:0016042)
- B0FJL8: involved in, ISS

lipid droplet organization (biological process, GO:0034389)
- Plin5: involved in, ISS
- A0A097JAF9: involved in, ISS

lipid storage (biological process, GO:0019915)
- STAT5A: involved in, ISS

lipoprotein biosynthetic process (biological process, GO:0042158)
- APOE: involved in, ISS

liver regeneration (biological process, GO:0097421)
- IL6: involved in, ISS

low-density lipoprotein particle clearance (biological process, GO:0034383)
- AdipoQ: involved in, ISS

lung development (biological process, GO:0030324)
- CHI3L1: involved in, ISS

luteinization (biological process, GO:0001553)
- STAT5A: involved in, ISS

luteinizing hormone secretion (biological process, GO:0032275)
- GHRL: involved in, IDA PMID:16210361

luteinizing hormone signaling pathway (biological process, GO:0042700)
- LHCGR: involved in, ISS

lysosomal lumen acidification (biological process, GO:0007042)
- CLN6: involved in, ISS

mRNA 5'-splice site recognition (biological process, GO:0000395)
- PSIP1: involved in, ISS

mRNA catabolic process (biological process, GO:0006402)
- NUDT16: involved in, ISS
- ZFP36: involved in, ISS

mRNA stabilization (biological process, GO:0048255)
- VIP: involved in, ISS
- B2KPH2 (Glucagon / GIP / secretin / VIP family domain-containing protein): involved in, ISS

mRNA transport (biological process, GO:0051028)
- ZFP36: involved in, ISS

magnesium ion homeostasis (biological process, GO:0010960)
- GH: involved in, IMP PMID:3819633
- A0FJ27: involved in, IMP PMID:3819633
- A4GX94: involved in, IMP PMID:3819633
- Q2V0C8: involved in, IMP PMID:3819633
- A7UIY9: involved in, IMP PMID:3819633
- Q71VP3: involved in, IMP PMID:3819633
- A4GX92: involved in, IMP PMID:3819633
- Q95205: involved in, IMP PMID:3819633
- G3CI04: involved in, IMP PMID:3819633
- A4GX93: involved in, IMP PMID:3819633
- GH1: involved in, IMP PMID:3819633

maintenance of blood vessel diameter homeostasis by renin-angiotensin (biological process, GO:0002034)
- AGTR1: involved in, ISS

maintenance of lens transparency (biological process, GO:0036438)
- ALDH1A1: involved in, ISS
- MIP: involved in, ISS

male gonad development (biological process, GO:0008584)
- INHBA: involved in, ISS

male meiotic nuclear division (biological process, GO:0007140)
- ASZ1: involved in, ISS

mammary gland development (biological process, GO:0030879)
- STAT5A: involved in, ISS

manganese ion transport (biological process, GO:0006828)
- SLC11A1: involved in, ISS

mast cell degranulation (biological process, GO:0043303)
- GRP: involved in, ISS

maternal aggressive behavior (biological process, GO:0002125)
- CRHBP: involved in, ISS

maternal behavior (biological process, GO:0042711)
- OXTR: involved in, ISS

melanosome organization (biological process, GO:0032438)
- APOE: involved in, ISS

melatonin biosynthetic process (biological process, GO:0030187)
- AANAT: involved in, IDA PMID:11313340

membrane hyperpolarization (biological process, GO:0060081)
- CFTR: involved in, ISS

membrane protein intracellular domain proteolysis (biological process, GO:0031293)
- TGFB1: involved in, ISS

mesenchymal to epithelial transition (biological process, GO:0060231)
- pax2: involved in, ISS

mesenchymal to epithelial transition involved in metanephros morphogenesis (biological process, GO:0003337)
- pax2: involved in, ISS

mesenchyme migration (biological process, GO:0090131)
- ACTG2: involved in, ISS

mesodermal cell fate specification (biological process, GO:0007501)
- pax2: involved in, ISS

mesonephric epithelium development (biological process, GO:0072163)
- FGF1: involved in, ISS

mesonephric tubule formation (biological process, GO:0072172)
- D3U1G0: involved in, ISS

mesonephros development (biological process, GO:0001823)
- pax2: involved in, ISS

metanephric collecting duct development (biological process, GO:0072205)
- pax2: involved in, ISS

metanephric distal convoluted tubule development (biological process, GO:0072221)
- pax2: involved in, ISS

metanephric glomerular mesangial cell development (biological process, GO:0072255)
- PDGFB: involved in, ISS

metanephric mesenchymal cell differentiation (biological process, GO:0072162)
- STAT1: involved in, ISS
- pax2: involved in, ISS

metanephric mesenchymal cell proliferation involved in metanephros development (biological process, GO:0072136)
- STAT1: involved in, ISS

metanephric mesenchyme development (biological process, GO:0072075)
- D3U1G0: involved in, ISS
- pax2: involved in, ISS

metanephric nephron tubule formation (biological process, GO:0072289)
- pax2: involved in, ISS

metanephros development (biological process, GO:0001656)
- pax2: involved in, ISS

miRNA-mediated gene silencing by inhibition of translation (biological process, GO:0035278)
- ZFP36: involved in, ISS

microtubule cytoskeleton organization (biological process, GO:0000226)
- GAPDH: involved in, ISS

milk ejection reflex (biological process, GO:0060156)
- OXTR: involved in, ISS

mitochondrial electron transport, NADH to ubiquinone (biological process, GO:0006120)
- MT-ND2: involved in, ISS
- MT-ND3: involved in, ISS
- MT-ND5: involved in, ISS
- MT-ND4: involved in, ISS
- MT-ND6: involved in, ISS

mitochondrial respirasome assembly (biological process, GO:0097250)
- COX7A1: involved in, ISS

mitochondrial respiratory chain complex I assembly (biological process, GO:0032981)
- MT-ND2: involved in, ISS
- MT-ND5: involved in, ISS
- MT-ND4: involved in, ISS
- MT-ND6: involved in, ISS

mitochondrial transmembrane transport (biological process, GO:1990542)
- UCP1: involved in, IDA PMID:26038550

mitochondrion organization (biological process, GO:0007005)
- CAV2: involved in, ISS

mitotic cell cycle (biological process, GO:0000278)
- CENPC: involved in, ISS

monoatomic anion transport (biological process, GO:0006820)
- VDAC1: involved in, ISS

monocyte activation (biological process, GO:0042117)
- HYAL2: involved in, ISS

monocyte chemotaxis (biological process, GO:0002548)
- PDGFB: involved in, ISS

motor neuron migration (biological process, GO:0097475)
- VEGFA (Vascular endothelial growth factor A): involved in, ISS

multicellular organismal-level water homeostasis (biological process, GO:0050891)
- CFTR: involved in, ISS
- SCNN1B: involved in, ISS

muscle organ development (biological process, GO:0007517)
- MYOD1: involved in, ISS

muscle structure development (biological process, GO:0061061)
- CAPN3: involved in, ISS

myoblast differentiation (biological process, GO:0045445)
- MYOD1: involved in, ISS; involved in, ISS PMID:12037571
- ITGB1: involved in, ISS

myoblast fate determination (biological process, GO:0007518)
- MYOD1: involved in, ISS; involved in, ISS PMID:12486129

myoblast fusion (biological process, GO:0007520)
- ITGB1: involved in, ISS

myoblast migration (biological process, GO:0051451)
- D3U1G0: involved in, ISS

myoblast migration involved in skeletal muscle regeneration (biological process, GO:0014839)
- MSTN: involved in, ISS

myoblast proliferation (biological process, GO:0051450)
- HGF: involved in, ISS

myofibril assembly (biological process, GO:0030239)
- CAPN3: involved in, ISS

natural killer cell differentiation (biological process, GO:0001779)
- STAT5A: involved in, ISS

necroptotic signaling pathway (biological process, GO:0097527)
- TNF (Tumor necrosis factor): involved in, ISS

negative regulation of B cell proliferation (biological process, GO:0030889)
- IL10: involved in, ISS

negative regulation of D-glucose import across plasma membrane (biological process, GO:0046325)
- LEP: involved in, ISS

negative regulation of DNA-templated transcription (biological process, GO:0045892)
- TP53: involved in, ISS
- FABP4: involved in, ISS
- TGFB1: involved in, ISS
- CAPN3: involved in, ISS
- NR1D1: involved in, ISS
- Q9MYX6: involved in, ISS
- BHLHE40: involved in, ISS
- CRYAB: involved in, ISS
- TNP1: involved in, ISS
- ZGPAT: involved in, ISS
- B5AFM5: involved in, ISS
- pax2: involved in, ISS

negative regulation of ERK1 and ERK2 cascade (biological process, GO:0070373)
- AdipoQ: involved in, ISS

negative regulation of G protein-coupled receptor signaling pathway (biological process, GO:0045744)
- YWHAB: involved in, ISS

negative regulation of G1/S transition of mitotic cell cycle (biological process, GO:2000134)
- INHBA: involved in, ISS

negative regulation of MAP kinase activity (biological process, GO:0043407)
- AdipoQ: involved in, ISS

negative regulation of NLRP3 inflammasome complex assembly (biological process, GO:1900226)
- CSNK1A1: involved in, ISS

negative regulation of Ras protein signal transduction (biological process, GO:0046580)
- FBP1: involved in, ISS

negative regulation of TORC1 signaling (biological process, GO:1904262)
- PRKACA: involved in, ISS

negative regulation of activation of membrane attack complex (biological process, GO:0001971)
- CLU: involved in, ISS
- CD59: involved in, ISS

negative regulation of amyloid fibril formation (biological process, GO:1905907)
- APOE: involved in, ISS
- CLU: involved in, ISS

negative regulation of angiogenesis (biological process, GO:0016525)
- STAT1: involved in, ISS
- PF4: involved in, ISS

negative regulation of apoptotic process (biological process, GO:0043066)
- PRL: involved in, IMP (occurs in mammary gland; happens during lactation) PMID:11949853
- MYC: involved in, ISS
- IL7: involved in, ISS
- CAPN3: involved in, ISS
- AQP1: involved in, ISS
- IGF1: involved in, ISS
- HGF: involved in, ISS
- GHRL: involved in, ISS
- B5AFM5: involved in, ISS
- STAT5A: involved in, ISS
- TFAP2A: involved in, ISS
- pax2: involved in, ISS

negative regulation of appetite (biological process, GO:0032099)
- LEP: involved in, ISS

negative regulation of appetite by leptin-mediated signaling pathway (biological process, GO:0038108)
- LEP: involved in, ISS

negative regulation of astrocyte activation (biological process, GO:0061889)
- NR1D1: involved in, ISS

negative regulation of autophagy (biological process, GO:0010507)
- LEP: involved in, ISS

negative regulation of axon extension (biological process, GO:0030517)
- MT3: involved in, ISS PMID:16601975

negative regulation of blood pressure (biological process, GO:0045776)
- AdipoQ: involved in, ISS

negative regulation of blood vessel endothelial cell migration (biological process, GO:0043537)
- TGFB1: involved in, ISS

negative regulation of bone mineralization (biological process, GO:0030502)
- AHSG: involved in, ISS

negative regulation of calcineurin-NFAT signaling cascade (biological process, GO:0070885)
- RCAN1 (Calcipressin-1): involved in, ISS

negative regulation of canonical NF-kappaB signal transduction (biological process, GO:0043124)
- ESR1: involved in, ISS
- NR1D1: involved in, ISS
- STAT1: involved in, ISS

negative regulation of catalytic activity (biological process, GO:0043086)
- TIMP1: involved in, ISS

negative regulation of cell cycle (biological process, GO:0045786)
- TGFB1: involved in, ISS

negative regulation of cell division (biological process, GO:0051782)
- MYC: involved in, ISS

negative regulation of cell growth (biological process, GO:0030308)
- TP53: involved in, ISS
- MT3: involved in, ISS PMID:16601975
- TGFB1: involved in, ISS PMID:15334054; involved in, ISS
- INHBA: involved in, ISS
- HYAL2: involved in, ISS
- TGFB2: involved in, ISS
- FBP1: involved in, ISS

negative regulation of cell migration (biological process, GO:0030336)
- AdipoQ: involved in, ISS
- DPEP1: involved in, ISS

negative regulation of cell population proliferation (biological process, GO:0008285)
- TES: involved in, ISS
- TGFB1: involved in, ISS
- INHBA: involved in, ISS
- FTH1: involved in, ISS
- TGF-beta 3: involved in, ISS
- TGFB2: involved in, ISS
- TGFB3: involved in, ISS

negative regulation of cell-cell adhesion mediated by cadherin (biological process, GO:2000048)
- TGFB1: involved in, ISS

negative regulation of chondrocyte proliferation (biological process, GO:1902731)
- BMPR-IB: involved in, ISS
- A8VTF3: involved in, ISS

negative regulation of cilium assembly (biological process, GO:1902018)
- LPAR1: involved in, ISS

negative regulation of complement activation (biological process, GO:0045916)
- CLU: involved in, ISS
- CD59: involved in, ISS

negative regulation of complement-dependent cytotoxicity (biological process, GO:1903660)
- CLU: involved in, ISS
- CD59: involved in, ISS

negative regulation of corticotropin secretion (biological process, GO:0051460)
- CRHBP: involved in, ISS

negative regulation of cytokine production involved in immune response (biological process, GO:0002719)
- IL10: involved in, ISS

negative regulation of endopeptidase activity (biological process, GO:0010951)
- TIMP1: involved in, ISS

negative regulation of endothelial cell proliferation (biological process, GO:0001937)
- CAV2: involved in, ISS
- STAT1: involved in, ISS
- GHRL: involved in, ISS

negative regulation of epidermal growth factor-activated receptor activity (biological process, GO:0007175)
- ZGPAT: involved in, ISS

negative regulation of epithelial cell proliferation (biological process, GO:0050680)
- TGFB1: involved in, ISS PMID:9950587; involved in, ISS
- TGFB2: involved in, ISS

negative regulation of erythrocyte differentiation (biological process, GO:0045647)
- STAT5A: involved in, ISS
- ZFP36: involved in, ISS

negative regulation of extrinsic apoptotic signaling pathway in absence of ligand (biological process, GO:2001240)
- 6-16: involved in, ISS

negative regulation of fat cell differentiation (biological process, GO:0045599)
- AdipoQ: involved in, ISS
- TGFB1: involved in, ISS

negative regulation of fatty acid beta-oxidation (biological process, GO:0031999)
- Plin5: involved in, ISS

negative regulation of ferroptosis (biological process, GO:0110076)
- FTH1: involved in, ISS

negative regulation of fibroblast migration (biological process, GO:0010764)
- HYAL2: involved in, ISS

negative regulation of follicle-stimulating hormone secretion (biological process, GO:0046882)
- INHBB: involved in, ISS

negative regulation of gene expression (biological process, GO:0010629)
- TGFB1: involved in, ISS PMID:22269326; involved in, ISS
- PDGFB: involved in, ISS

negative regulation of gluconeogenesis (biological process, GO:0045721)
- AdipoQ: involved in, ISS

negative regulation of glycolytic process (biological process, GO:0045820)
- FBP1: involved in, ISS

negative regulation of granulocyte differentiation (biological process, GO:0030853)
- AdipoQ: involved in, ISS

negative regulation of growth (biological process, GO:0045926)
- MT2A: involved in, ISS
- MT1B: involved in, ISS
- MT1A: involved in, ISS
- MT1C: involved in, ISS

negative regulation of hepatocyte growth factor production (biological process, GO:0032686)
- INHBB: involved in, ISS

negative regulation of heterotypic cell-cell adhesion (biological process, GO:0034115)
- AdipoQ: involved in, ISS

negative regulation of hyaluronan biosynthetic process (biological process, GO:1900126)
- TGFB1: involved in, ISS

negative regulation of immune response (biological process, GO:0050777)
- MC5R: involved in, ISS

negative regulation of inflammatory response (biological process, GO:0050728)
- AdipoQ: involved in, ISS
- NR1D1: involved in, ISS
- IL10: involved in, ISS
- GHRL: involved in, ISS

negative regulation of innate immune response (biological process, GO:0045824)
- SFN: involved in, ISS

negative regulation of insulin secretion (biological process, GO:0046676)
- INHBB: involved in, ISS
- GHRL: involved in, ISS

negative regulation of interferon-alpha production (biological process, GO:0032687)
- IL10: involved in, IDA (occurs in Peyer's patch) PMID:19262501
- IL-10: involved in, IDA (occurs in Peyer's patch) PMID:19262501

negative regulation of interleukin-1 beta production (biological process, GO:0032691)
- GHRL: involved in, ISS

negative regulation of interleukin-2 production (biological process, GO:0032703)
- ZFP36: involved in, ISS

negative regulation of interleukin-6 production (biological process, GO:0032715)
- IL10: involved in, ISS
- GHRL: involved in, ISS

negative regulation of keratinocyte differentiation (biological process, GO:0045617)
- KRT15 (Keratin, type I cytoskeletal 15): involved in, ISS

negative regulation of lipase activity (biological process, GO:0060192)
- Plin5: involved in, ISS

negative regulation of luteinizing hormone secretion (biological process, GO:0033685)
- PRL: involved in, IMP PMID:7772235

negative regulation of macrophage cytokine production (biological process, GO:0010936)
- TGFB1: involved in, ISS
- TGF-beta 3: involved in, ISS
- TGFB2: involved in, ISS
- TGFB3: involved in, ISS

negative regulation of macrophage derived foam cell differentiation (biological process, GO:0010745)
- AdipoQ: involved in, ISS

negative regulation of macrophage differentiation (biological process, GO:0045650)
- AdipoQ: involved in, ISS

negative regulation of megakaryocyte differentiation (biological process, GO:0045653)
- PF4: involved in, ISS

negative regulation of membrane protein ectodomain proteolysis (biological process, GO:0051045)
- IL10: involved in, ISS

negative regulation of metanephric mesenchymal cell migration (biological process, GO:2000590)
- AdipoQ: involved in, ISS

negative regulation of metanephric nephron tubule epithelial cell differentiation (biological process, GO:0072308)
- STAT1: involved in, ISS

negative regulation of microglial cell activation (biological process, GO:1903979)
- NR1D1: involved in, ISS

negative regulation of mitochondrial depolarization (biological process, GO:0051902)
- 6-16: involved in, ISS

negative regulation of monocyte differentiation (biological process, GO:0045656)
- MYC: involved in, ISS

negative regulation of muscle cell differentiation (biological process, GO:0051148)
- IGF2: involved in, ISS

negative regulation of myoblast differentiation (biological process, GO:0045662)
- TGFB1: involved in, ISS

negative regulation of natural killer cell mediated cytotoxicity directed against tumor cell target (biological process, GO:0002859)
- TGFB1: involved in, ISS PMID:24586048

negative regulation of neuroinflammatory response (biological process, GO:0150079)
- NR1D1: involved in, ISS

negative regulation of neuron apoptotic process (biological process, GO:0043524)
- MT3: involved in, ISS
- D3U1G0: involved in, ISS

negative regulation of neuron differentiation (biological process, GO:0045665)
- SOX2: involved in, ISS

negative regulation of neuron projection development (biological process, GO:0010977)
- LPAR1: involved in, ISS

negative regulation of oxidoreductase activity (biological process, GO:0051354)
- MT3: involved in, ISS

negative regulation of peptide hormone secretion (biological process, GO:0090278)
- PRL: involved in, IDA PMID:7772235

negative regulation of peroxisome proliferator activated receptor signaling pathway (biological process, GO:0035359)
- Plin5: involved in, ISS

negative regulation of phagocytosis (biological process, GO:0050765)
- AdipoQ: involved in, ISS

negative regulation of phosphatidylinositol 3-kinase/protein kinase B signal transduction (biological process, GO:0051898)
- HYAL2: involved in, ISS

negative regulation of phosphatidylinositol biosynthetic process (biological process, GO:0010512)
- PDGFB: involved in, ISS

negative regulation of platelet activation (biological process, GO:0010544)
- PDGFB: involved in, ISS

negative regulation of platelet-derived growth factor receptor signaling pathway (biological process, GO:0010642)
- AdipoQ: involved in, ISS

negative regulation of platelet-derived growth factor receptor-alpha signaling pathway (biological process, GO:2000584)
- AdipoQ: involved in, ISS

negative regulation of polynucleotide adenylyltransferase activity (biological process, GO:1904246)
- ZFP36: involved in, ISS

negative regulation of programmed cell death (biological process, GO:0043069)
- pax2: involved in, ISS

negative regulation of protein glutathionylation (biological process, GO:0010734)
- FXYD1: involved in, ISS

negative regulation of protein kinase activity (biological process, GO:0006469)
- FABP4: involved in, ISS

negative regulation of protein localization to plasma membrane (biological process, GO:1903077)
- SFN: involved in, ISS

negative regulation of protein sumoylation (biological process, GO:0033234)
- CAPN3: involved in, ISS
- B5AFM5: involved in, ISS

negative regulation of rRNA processing (biological process, GO:2000233)
- NUDT16: involved in, ISS

negative regulation of reactive oxygen species metabolic process (biological process, GO:2000378)
- Plin5: involved in, ISS
- TFAP2A: involved in, ISS
- pax2: involved in, ISS

negative regulation of release of cytochrome c from mitochondria (biological process, GO:0090201)
- 6-16: involved in, ISS
- IGF1: involved in, ISS

negative regulation of skeletal muscle tissue development (biological process, GO:0048642)
- TGFB1: involved in, ISS

negative regulation of smooth muscle cell apoptotic process (biological process, GO:0034392)
- ESR1: involved in, ISS
- IGF1: involved in, ISS

negative regulation of smooth muscle contraction (biological process, GO:0045986)
- ADRB3: involved in, ISS

negative regulation of stress-activated MAPK cascade (biological process, GO:0032873)
- MYC: involved in, ISS

negative regulation of synaptic transmission (biological process, GO:0050805)
- AdipoQ: involved in, ISS

negative regulation of transcription by RNA polymerase II (biological process, GO:0000122)
- SOX2: involved in, ISS
- IGF2: involved in, ISS
- TFAP2A: involved in, ISS (has input UniProtKB:P01106); involved in, ISS

negative regulation of transmission of nerve impulse (biological process, GO:0051970)
- GRP: involved in, ISS

negative regulation of triglyceride catabolic process (biological process, GO:0010897)
- Plin5: involved in, ISS

negative regulation of tumor necrosis factor production (biological process, GO:0032720)
- AdipoQ: involved in, ISS
- GHRL: involved in, ISS

negative regulation of tumor necrosis factor-mediated signaling pathway (biological process, GO:0010804)
- AdipoQ: involved in, ISS

negative regulation of vascular associated smooth muscle cell migration (biological process, GO:1904753)
- AdipoQ: involved in, ISS

negative regulation of vascular associated smooth muscle cell proliferation (biological process, GO:1904706)
- AdipoQ: involved in, ISS

negative regulation of vasoconstriction (biological process, GO:0045906)
- ITGB1: involved in, ISS

negative regulation of viral transcription (biological process, GO:0032897)
- ZFP36: involved in, ISS

nephric duct formation (biological process, GO:0072179)
- pax2: involved in, ISS

nervous system development (biological process, GO:0007399)
- Q9MYX6: involved in, ISS

neural tube closure (biological process, GO:0001843)
- pax2: involved in, ISS

neuron apoptotic process (biological process, GO:0051402)
- GAPDH: involved in, ISS

neuron projection development (biological process, GO:0031175)
- ADCYAP1: involved in, ISS

neuronal stem cell population maintenance (biological process, GO:0097150)
- SOX2: involved in, ISS

neuropeptide signaling pathway (biological process, GO:0007218)
- ADCYAP1: involved in, ISS

neutrophil activation (biological process, GO:0042119)
- IL15: involved in, ISS

neutrophil activation involved in immune response (biological process, GO:0002283)
- DNASE1: involved in, ISS PMID:29191910

neutrophil chemotaxis (biological process, GO:0030593)
- CXCL8: involved in, ISS

neutrophil mediated immunity (biological process, GO:0002446)
- SLC11A1: involved in, ISS

nitric oxide transport (biological process, GO:0030185)
- AQP1: involved in, ISS

nuclear receptor-mediated steroid hormone signaling pathway (biological process, GO:0030518)
- ESR1: involved in, ISS

nuclear-transcribed mRNA catabolic process, deadenylation-independent decay (biological process, GO:0031086)
- ZFP36: involved in, ISS

nucleosome disassembly (biological process, GO:0006337)
- TNP1: involved in, ISS

nucleotide-excision repair (biological process, GO:0006289)
- TP53: involved in, ISS

obsolete vesicle docking (biological process, GO:0048278)
- CAV2: involved in, ISS PMID:12743374

oculomotor nerve formation (biological process, GO:0021623)
- TFAP2A: involved in, ISS

odontoblast differentiation (biological process, GO:0071895)
- TGFB1: involved in, ISS

odontogenesis (biological process, GO:0042476)
- INHBA: involved in, ISS

oligodendrocyte apoptotic process (biological process, GO:0097252)
- TP53: involved in, ISS

one-carbon metabolic process (biological process, GO:0006730)
- SFXN1: acts upstream of, ISS

optic chiasma development (biological process, GO:0061360)
- pax2: involved in, ISS

optic cup morphogenesis involved in camera-type eye development (biological process, GO:0002072)
- pax2: involved in, ISS

optic cup structural organization (biological process, GO:0003409)
- TFAP2A: involved in, ISS

optic nerve development (biological process, GO:0021554)
- pax2: involved in, ISS

optic nerve morphogenesis (biological process, GO:0021631)
- pax2: involved in, ISS

optic nerve structural organization (biological process, GO:0021633)
- pax2: involved in, ISS

optic vesicle morphogenesis (biological process, GO:0003404)
- TFAP2A: involved in, ISS

organ induction (biological process, GO:0001759)
- D3U1G0: involved in, ISS

ovarian follicle development (biological process, GO:0001541)
- INHBA: involved in, ISS

p38MAPK cascade (biological process, GO:0038066)
- ZFP36: involved in, ISS

paracrine signaling (biological process, GO:0038001)
- PDGFB: involved in, ISS

pattern specification process (biological process, GO:0007389)
- D3U1G0: involved in, ISS

pentose-phosphate shunt (biological process, GO:0006098)
- PGD: involved in, IDA PMID:3699023

peptide hormone secretion (biological process, GO:0030072)
- PRL: involved in, IDA (occurs in mammary gland fat; happens during lactation) PMID:17088410

peptidyl-cysteine S-trans-nitrosylation (biological process, GO:0035606)
- GAPDH: involved in, ISS

peptidyl-tyrosine phosphorylation (biological process, GO:0018108)
- PDGFB: involved in, ISS

phagocytosis (biological process, GO:0006909)
- LEP: involved in, ISS

phosphate ion homeostasis (biological process, GO:0055062)
- SLC34A1: involved in, ISS
